EMAP like (EML)
Homo sapiens, HGNC gene groups

References: PMID:27911710.

Identifier: HGNC group 1679

Members (6):
- EML3 (EMAP like 3)
- EML2 (EMAP like 2)
- EML5 (EMAP like 5)
- EML1 (EMAP like 1)
- EML4 (EMAP like 4)
- EML6 (EMAP like 6)
